Organism: Homo sapiens
Source: ChEA3 tissue library, circulatory
Content: genes co-expressed with the factor in samples of this tissue

Co-expressed genes (300):
RPL34P31, NBPF17P, RP11-415I12.1, DTHD1, RPL17P51, DBIP1, RP1-232L24.1, RPS20P2, RPL17P22, RPL10P14, COX7A2P2, AC007347.1, RPS27P14, RPL34P3, RP11-254A17.1, AC019129.1, AL928654.7, CTD-3214H19.12, PIWIL1, RP11-332E4.1, RP1-102E24.9, CTD-2301A4.1, RPL3P13, RP11-1079K10.1, RP11-445N18.3,
RPL7P29, AC145141.1, RP11-25I15.1, RP11-166B14.1, AC010677.5, RP11-347C18.1, RP11-20O24.1, RP11-351E7.2, RP11-344H11.5, RP11-496H15.2, RP11-345J4.6, PA2G4P4, RP11-435F13.2, RP11-165H4.2, RPL36AP55, RP11-147K6.2, RPL34P1, RP11-390K5.1, RPL23AP46, ELOBP2, IGHVII-44-3, RPL23AP27, CALCB, RPL41P2, RP11-53I6.1,
AC009413.2, RPL21P126, AC093716.1, AC090602.2, AC016691.2, RPS20P24, ZEB2P1, CTD-2186M15.1, RP11-79E3.1, RP3-423B22.5, RP11-360O19.5, RPL21P129, RP11-438P9.1, RPS27P25, RP11-360D2.2, AC017079.4, RP11-325E5.4, GZMK, RPL21P13, RPL32P28, RP11-120J4.1, RPL37AP8, CTB-1048E9.7, RP11-402P6.3, RP11-402P6.4,
RPS27P23, RP11-191L9.5, TMPRSS7, ATP1B4, AC002075.4, PSMA6P2, RP11-543P15.1, ACER1, EIF4A1P13, RP11-216P16.6, RP11-1042B17.2, RP11-57G22.1, SPATA31A7, SAP18P2, RP11-291H24.1, AL645728.1, RP11-434J24.2, CTD-3193K9.1, FAR2P3, RP11-389O22.5, RP11-10G12.1, PTMAP8, RPS5P2, RP11-213N20.1, RP11-690D19.1,
RP11-486A14.1, WFDC8, RPS20P21, CTB-2L9.1, RPS15AP11, AC013404.1, RPS3P1, RP11-346C16.4, ODCP, RPS18P13, RPS3AP42, NIFKP3, HNF1A, RP11-175B9.3, RP3-393E18.1, RPL36AP10, PDCD5P2, RPL26P3, RPSAP43, RPL39P, CTC-340A15.1, RP11-195C7.2, RP11-405L18.4, RP11-447H19.4, AC013429.5,
C2orf80, RPL37P25, RP3-507I15.1, RP11-463H24.1, RPL17P2, RPS12P24, ELOBP1, RP11-69L16.5, AC072052.7, RP11-10G12.2, AC012671.2, RP13-130D24.1, ASNSP4, RPS17P8, RP11-227H15.7, AC004824.1, AC004824.2, RP3-476K8.4, RPS27P15, COXFA4P2, LIN28B, AC079741.2, RP11-118F2.2, SH2D2A, AC093826.1,
RP5-1052M9.1, RP11-19G24.2, AC079922.2, RP5-1106E3.1, RPL23AP91, CTD-2061E19.1, CTB-47B8.1, CD5, TPSB2, RP11-764I5.1, RPL34P23, FAUP2, RPL36AP53, CTD-2014B16.2, P2RY10, RP11-67P15.1, RP11-302F12.1, AC079767.3, AC073610.5, RPL37P23, RPL35P8, RP11-364M6.1, RPL31P50, SUN3, RP1-95L4.3,
STAT4, ICOS, BATF, RPL23AP41, RP5-1056L3.3, AC097713.5, RPL10P3, AC079354.6, RPL23AP44, RP11-383G10.3, RP11-644F5.15, RP1-181J22.1, RP11-157L10.1, GJB2, NPM1P27, RPL10AP5, RPL36AP21, AL049758.2, RP11-543B16.1, AC093106.6, AC098614.1, AC005786.3, RP11-112N23.1, CTD-2218G20.1, SEM1P1,
RP11-339A11.1, RP11-501C14.9, RP11-416L21.1, AC111155.1, RPL21P43, RP11-34P1.4, RPS17P2, RP5-837I24.5, LYPD3, RPS7P9, RPL23AP89, RP11-57G10.1, CTC-550B14.1, RPL21P131, RP11-331G2.6, RP11-366M4.1, CD247, RPL29P28, ZAP70, RP11-6C10.1, RP11-1042B17.1, RP11-492M23.2, H3P44, FTLP6, AP001052.1,
C3AR1, RPS27P22, RPL26P34, RP11-57C19.2, AC073325.2, PIK3R6, FTH1P10, FUT6, P2RY8, RP11-289K10.1, RP11-563H6.1, MYL6P1, NCF1C, CYCSP35, RP11-366L18.1, RPL6P27, RP4-654H19.2, RP4-612B15.2, RP11-397E7.2, CARM1LP, RPL17P20, FANCD2OS, ARHGAP9, RP11-325O24.5, OR4A14P,
CRTAM, RPSAP12, AC005262.4, RP11-466F5.6, RPL23AP8, RP3-455J7.3, RP11-377K22.2, RPL34P33, NBPF13P, CALM1P1, RPL37P4, RUNX3, RP11-115A15.2, AC131263.1, RP11-343B5.1, RPL23AP69, FTH1P11, RPS20P32, RP11-318G8.1, MGC2752, RP1-6P5.2, RP4-612B18.1, RP11-553E24.1, RPL23AP73, AP000354.2,
RP11-122G18.7, AL121657.4, EREG, TTLL9, AC010733.5, RPL27AP, RP11-126M14.1, RPL30P5, FAUP1, RPL17P37, RP11-208P4.1, RPL6P25, RPL31P2, RPL21P42, RPS7P6, TMC1, PSTPIP1, RPS20P10, RP11-510M2.7, RPL11P5, RP11-50D9.1, RP11-112N19.2, RP11-416H1.1, RP11-389O22.4, AC068538.2

Transcription factor: ZNF479 (zinc finger protein 479)
